Relations of Homo sapiens MAPK9 in curated interaction databases, through Pathway Commons

MAPK9 interacts with ACOX3 (BioGRID) [PMID 36736316]; ACP5 (IntAct/BioGRID/HPRD) [PMID 16169070]; AHI1 (IntAct/BioGRID) [PMID 26638075]; AKT1 (BioGRID) [PMID 20186153]; ARRB1 (IntAct/BioGRID) [PMID 21988832, 25416956, 31515488, 32296183]; ARRB2 (IntAct/BioGRID) [PMID 19060904, 25416956, 31515488, 32296183]; ATF2 (BIND/IntAct/BioGRID/HPRD) [PMID 8654373, 9155018, 11865055, 12788955, 16533805, 17875713 and 3 more]; ATF7 (HPRD) [PMID 8649858]; ATXN7L1 (BioGRID) [PMID 33961781]; B2M (IntAct) [PMID 20064372]; BCL10 (BioGRID) [PMID 17189706]; BCL2L1 (BioGRID) [PMID 22617334]; BCL2L11 (HPRD) [PMID 12818176]; BNIP5 (IntAct/BioGRID) [PMID 32296183, 33961781]; BTRC (BioGRID) [PMID 34703820]; C19orf25 (BioGRID) [PMID 33961781]; C1orf105 (IntAct/BioGRID) [PMID 32296183]; C1orf94 (IntAct/BioGRID) [PMID 25416956]; C3orf18 (BioGRID) [PMID 33961781]; C5orf24 (IntAct/BioGRID) [PMID 28514442, 33961781]; CASP3 (BioGRID) [PMID 12821118]; CBLL2 (IntAct/BioGRID) [PMID 32296183]; CCDC120 (IntAct/BioGRID) [PMID 28514442, 33961781]; CCDC33 (BioGRID) [PMID 25416956]; CCNF (BioGRID) [PMID 36114006].
MAPK9 interacts with CDC16 (IntAct/BioGRID) [PMID 32296183]; CDC25B (BioGRID) [PMID 15629715]; CDC25C (BioGRID) [PMID 15629715, 28675297]; CDC42 (IntAct/BioGRID) [PMID 25241761]; CDT1 (BioGRID) [PMID 21930785]; CEP126 (IntAct/BioGRID/HPRD) [PMID 16169070]; CEP44 (IntAct/BioGRID/HPRD) [PMID 16189514, 25416956, 32296183]; CLU (BioGRID) [PMID 21988832]; CSNK1E (BioGRID) [PMID 26186194]; CTBP1 (IntAct/BioGRID) [PMID 25416956]; CTNNB1 (BioGRID) [PMID 19667122]; CXorf66 (BioGRID) [PMID 33961781]; DCX (IntAct/BioGRID) [PMID 32296183]; DHRS2 (HPRD) [PMID 11279232]; DHX33 (BioGRID) [PMID 23602568]; DSG4 (BioGRID) [PMID 26186194, 33961781]; DTX3 (IntAct/BioGRID) [PMID 26186194, 28514442, 32296183]; DUSP1 (BioGRID) [PMID 11359773, 28675297]; DUSP10 (IntAct/BioGRID) [PMID 11359773, 16288922, 27880917, 28675297, 32296183]; DUSP14 (IntAct/BioGRID) [PMID 26186194, 28514442, 33961781]; DUSP16 (IntAct/BioGRID/HPRD) [PMID 11359773, 27432908, 27880917, 28675297, 32296183, 32707033 and 1 more]; DUSP19 (BioGRID/HPRD) [PMID 11959861]; DUSP4 (IntAct/BioGRID/HPRD) [PMID 8626452, 25241761, 28675297, 32296183]; DUSP8 (IntAct/BioGRID) [PMID 23602568, 27432908, 27880917, 32707033]; EEF2K (HPRD) [PMID 12171600].
MAPK9 interacts with EFHC2 (IntAct/BioGRID) [PMID 25416956, 31515488, 32296183]; EGFR (IntAct/BioGRID) [PMID 24658140, 25402006, 31980649]; ELK1 (BIND/BioGRID/HPRD) [PMID 8548291, 8654373, 8846788, 9155018, 17875713]; ELK3 (HPRD) [PMID 11042694]; ENKD1 (IntAct/BioGRID) [PMID 32296183]; ETV6 (BioGRID) [PMID 32296183]; FAM110D (BioGRID) [PMID 33961781]; FAM9C (BioGRID) [PMID 33961781]; FBXO7 (BioGRID) [PMID 27503909]; FOS (IntAct/BioGRID) [PMID 25609649]; FOXP1 (BioGRID) [PMID 32296183]; FTH1 (IntAct/BioGRID) [PMID 23602568]; GFAP (IntAct/BioGRID) [PMID 32296183]; GOLGA6A (IntAct/BioGRID) [PMID 32296183]; GRB2 (BioGRID) [PMID 7642542, 9019171]; GSC2 (IntAct/BioGRID) [PMID 32296183]; H1-5 (IntAct/BioGRID) [PMID 26186194, 28514442, 33961781]; H3-3A (HPRD) [PMID 11278789]; H3-3B (HPRD) [PMID 11278789]; HDAC1 (BioGRID) [PMID 16611996]; HDAC9 (BioGRID) [PMID 16611996]; HMGCS1 (BioGRID) [PMID 22939629]; HOXC10 (IntAct/BioGRID) [PMID 28514442, 33961781]; HSF1 (HPRD) [PMID 11527157]; IHO1 (IntAct/BioGRID) [PMID 32296183].
MAPK9 interacts with IRF3 (BioGRID) [PMID 19153595]; IRS1 (HPRD) [PMID 12417588]; ITGB3BP (IntAct/BioGRID) [PMID 32296183]; JDP2 (BioGRID/HPRD) [PMID 12225289, 21749326]; JUN (BIND/IntAct/DIP/BioGRID/HPRD) [PMID 1922387, 8001819, 8654373, 8945519, 8985011, 9155018 and 17 more]; JUNB (BioGRID) [PMID 8654373, 8945519]; JUND (BioGRID/HPRD) [PMID 8654373, 8945519]; KLHL8 (IntAct/BioGRID) [PMID 32296183]; KPNA3 (IntAct/BioGRID) [PMID 32296183]; L3MBTL3 (IntAct/BioGRID) [PMID 25416956, 32296183]; LAMA1 (IntAct/BioGRID) [PMID 23602568]; LHX3 (IntAct/BioGRID) [PMID 32296183]; LINC02872 (BioGRID) [PMID 33961781]; LMAN2 (BioGRID) [PMID 21988832]; LNX1 (IntAct/BioGRID) [PMID 25416956, 29892012, 32296183]; LNX2 (IntAct/BioGRID) [PMID 21516116, 29892012, 31515488]; LRRC15 (IntAct/BioGRID) [PMID 26186194, 28514442, 33961781]; LRRC56 (IntAct/BioGRID) [PMID 28514442, 33961781]; LZTS1 (IntAct/BioGRID) [PMID 32296183]; MACF1 (IntAct/BioGRID) [PMID 20936779]; MAP2K4 (IntAct/BioGRID/HPRD) [PMID 11062067, 12788955, 14504284, 21900206, 22366412, 35271311]; MAP2K7 (BioGRID/HPRD) [PMID 11062067, 12821118, 14504284, 16533805, 28753655]; MAP3K1 (BioGRID) [PMID 12228228, 14581471]; MAP3K10 (BioGRID) [PMID 11278395]; MAPK10 (IntAct/BioGRID) [PMID 23602568].
MAPK9 interacts with MAPK8 (IntAct/BioGRID/HPRD) [PMID 14504284, 23602568, 25284480, 26186194, 28514442, 33961781 and 1 more]; MAPK8IP1 (IntAct/BioGRID/HPRD) [PMID 9733513, 10490659, 15998799, 28514442, 33961781]; MAPK8IP2 (BioGRID/HPRD) [PMID 10490659]; MAPK8IP3 (BioGRID/HPRD) [PMID 10523642, 10629060, 11024282, 32427938]; MAPKAPK5 (IntAct/BioGRID/HPRD) [PMID 9628874, 25241761]; MAPKBP1 (HPRD) [PMID 10471813]; MAPT (BioGRID) [PMID 15228592, 17906291]; MCRS1 (IntAct/BioGRID) [PMID 32296183]; MED12L (IntAct/BioGRID) [PMID 32296183]; MEOX1 (IntAct/BioGRID) [PMID 25416956, 31515488, 32296183]; MFN2 (BioGRID) [PMID 22748923]; MLIP (IntAct/BioGRID) [PMID 32296183]; MPDZ (BioGRID) [PMID 33961781]; NCF1 (BioGRID) [PMID 15629715]; NCSTN (BioGRID) [PMID 18667537]; NFATC2 (BioGRID) [PMID 15184502, 15958558]; NFATC3 (BioGRID/HPRD) [PMID 9374467, 17875713]; NFATC4 (BioGRID) [PMID 17875713]; NFE2L2 (BioGRID) [PMID 24704364]; NHSL2 (IntAct/BioGRID) [PMID 32296183]; PAX5 (IntAct/BioGRID) [PMID 32296183]; PBX4 (IntAct/BioGRID) [PMID 32296183]; PICK1 (IntAct/BioGRID) [PMID 32296183]; PIK3R1 (IntAct) [PMID 25284480]; PKN1 (BioGRID) [PMID 22939629].
MAPK9 interacts with PKP3 (IntAct/BioGRID) [PMID 26186194, 28514442, 33961781]; PLEKHA4 (BioGRID) [PMID 31091453]; POLQ (HPRD) [PMID 16189514]; POU6F2 (IntAct/BioGRID) [PMID 32296183]; PPARG (IntAct/BioGRID) [PMID 32296183]; PPM1A (BioGRID) [PMID 26344197]; PPP1R14D (BioGRID) [PMID 33961781]; PRAMEF9 (BioGRID) [PMID 33961781]; PRKD1 (BioGRID/HPRD) [PMID 11948398]; PRKDC (BioGRID) [PMID 11749722, 22366412]; PRKN (BioGRID) [PMID 35256949]; PSEN1 (BioGRID) [PMID 18667537]; RACK1 (BIND) [PMID 16061178]; RASL10B (IntAct/BioGRID) [PMID 28514442, 32296183, 33961781]; RB1 (BIND/HPRD) [PMID 11566021]; RHPN1 (IntAct/BioGRID) [PMID 28514442, 33961781]; RIN3 (BioGRID) [PMID 32552912]; RNF123 (BioGRID) [PMID 29676528]; RSPO4 (IntAct/BioGRID) [PMID 32296183]; SAXO1 (IntAct/BioGRID) [PMID 32296183]; SCLT1 (IntAct/BioGRID) [PMID 26638075]; SCRIB (IntAct) [PMID 23853584]; SDCBP (IntAct/BioGRID) [PMID 32296183]; SEC13 (BioGRID) [PMID 23602568]; SERPINB5 (IntAct/BioGRID) [PMID 26186194, 28514442, 33961781].
MAPK9 interacts with SF3B4 (IntAct/BioGRID/HPRD) [PMID 16189514, 25416956, 32296183]; SH3BP5 (BIND/BioGRID/HPRD) [PMID 12167088]; SH3RF1 (HPRD) [PMID 14504284]; SH3RF3 (BioGRID) [PMID 32427938]; SHMT1 (IntAct/BioGRID) [PMID 25416956, 31515488, 32296183]; SMAD2 (HPRD) [PMID 15326485]; SMAD3 (HPRD) [PMID 15326485]; SMCO3 (IntAct/BioGRID) [PMID 25416956, 32296183]; SMIM20 (BioGRID) [PMID 36736316]; SPANXN4 (BioGRID) [PMID 33961781]; SPTAN1 (IntAct/BioGRID) [PMID 23602568]; SRSF2 (BioGRID) [PMID 33961781]; SSU72 (BioGRID) [PMID 21988832]; STAT3 (IntAct) [PMID 20871632]; STIL (IntAct/BioGRID) [PMID 26638075]; STK25 (BioGRID) [PMID 22939629, 26344197]; STK26 (BioGRID) [PMID 26344197]; STK40 (IntAct/BioGRID) [PMID 32707033]; TAFA3 (IntAct/BioGRID) [PMID 28514442, 33961781]; TCP10L (IntAct/BioGRID) [PMID 32296183]; TEX11 (IntAct/BioGRID) [PMID 25416956, 32296183]; TMEM276 (IntAct/BioGRID) [PMID 21988832]; TOB1 (BioGRID) [PMID 12151396]; TP53 (BioGRID/HPRD) [PMID 9393873, 12384512, 22366412]; TRAF2 (IntAct/BioGRID/HPRD) [PMID 10490605, 25241761].
MAPK9 interacts with TRIM25 (IntAct/BioGRID) [PMID 20064372, 29117863]; TULP3 (IntAct/BioGRID) [PMID 28514442, 33961781]; TUSC2 (BioGRID) [PMID 21988832]; VSIG8 (BioGRID) [PMID 26186194]; WDR62 (IntAct/BioGRID) [PMID 16189514, 19910486, 21749326, 25416956, 32707033]; WNT7A (IntAct/BioGRID) [PMID 28514442, 33961781]; WWOX (BioGRID) [PMID 18371080]; XPNPEP1 (IntAct/BioGRID/HPRD) [PMID 16169070]; XPO7 (IntAct/BioGRID/HPRD) [PMID 16169070]; ZBTB25 (IntAct/BioGRID/HPRD) [PMID 16189514]; ZC2HC1C (IntAct/BioGRID) [PMID 32296183]; ZFC3H1 (IntAct/BioGRID) [PMID 28514442, 33961781]; ZFTRAF1 (IntAct/BioGRID) [PMID 21988832]; ZNF138 (IntAct/BioGRID) [PMID 32296183]; ZNF414 (IntAct/BioGRID) [PMID 28514442, 33961781]; ZNF521 (BioGRID) [PMID 32296183]; ZNF559 (IntAct/BioGRID) [PMID 32296183]; ZNHIT1 (IntAct/BioGRID) [PMID 32296183].